# follicle-stimulating hormone receptor activity

Organism: Rattus norvegicus
Source: Gene Ontology annotations
Aspect: molecular function
Evidence codes: IBA biological aspect of ancestor; IDA direct assay; IEA electronic annotation; ISO sequence orthology

Combining with follicle-stimulating hormone to initiate a change in cell activity.

Genes annotated directly (2):
- Fshr (follicle stimulating hormone receptor): enables, IDA PMID:11934883; IDA PMID:12145341; IDA PMID:16598027; IDA PMID:16899567; 4 more
- Slit2 (slit guidance ligand 2): enables, IEA

Identifier: GO:0004963
Synonyms: follicle stimulating hormone receptor activity; FSH receptor activity
Parent terms: is a protein-hormone receptor activity
